Organism: Homo sapiens
Source: Enrichr library Virus-Host PPI P-HIPSTer 2020
Set type: human proteins that interact, or are predicted to interact, with a virus or viral protein
Resource: http://phipster.org/

Genes (337):
TLK1, STK39, PKDCC, PNCK, NEK9, EIF2AK4, DMPK, MAP3K8, NTRK2, CNPPD1, LIMK2, WEE1, MINK1, MAP3K7, TTBK2, MAP4K5, MAPK12, CCNYL2, CCNC, EPHA1, MAP3K2, JAK1, PAK6, MARK2, MAPKAPK5,
CCNG1, CDK16, MAP2K7, CSNK1A1L, MAP4K1, TNNI3K, GSK3B, AXL, CDK8, NPR2, PRKACA, PSKH2, IRAK1, PRKACG, MAP3K11, CCNB3, MAP2K5, OBSCN, CDK19, EGFR, CSK, DYRK3, STK38L, CCNG2, HIPK4,
PRKG1, RPS6KL1, PAK2, NEK11, IKBKB, MAST4, UBC, PRKCZ, PCNA, ESR1, RPS6KA2, AURKC, CCNI, CCNP, STK16, MAPK13, ADCK2, KSR1, PRKY, CDKL3, EP300, KALRN, DCLK3, MYLK, STAT3,
EPHA5, DDR2, CDK7, PRKCD, EPHA8, CCNQ, CAMKV, ROS1, E2F1, LIMK1, MAP3K10, EIF2AK2, SQSTM1, CDKL4, CCNE1, BRSK1, SNRK, CDK5, AMHR2, DYRK2, HIPK1, ULK2, TAOK3, CCNL1, STK32A,
YWHAE, MARK4, TRIB1, MYO3A, STK36, RBL1, SRC, CCNJ, RIPK2, PAK5, NRK, MAP3K15, TESK2, TP53, CCND1, STK35, TYK2, DCLK1, PDPK2P, CCNYL1, ITK, HUNK, PRKD1, CCNYL3, PRKCH,
BMPR2, PRP4K, EPHB6, CSNK2A1, CDK17, PRKCB, CDK12, EPHA6, CCNY, BRSK2, PDIK1L, STK17A, CDK15, SPEG, PRKD2, NEK3, TTBK1, SCYL3, NIM1K, CDK11A, CSNK2A2, SCYL1, CDK13, CDC42BPG, CAMK1G,
TAOK2, TERF2, TBCK, CLK1, IRAK2, NEK8, BRCA1, AURKA, CILK1, TRIO, ARAF, MAPK7, ACVR1C, HIPK3, CDK9, MATK, CDKL2, CDK11B, CCNB1, VCAM1, PLK3, BRAF, GSK3A, RPS6KC1, DAPK2,
PRKCI, MAST3, MAPK3, NUAK1, PDPK1, DAPK3, CHUK, STK17B, PHKG1, PRKCQ, TLK2, DYRK4, CHEK1, CSNK2A3, MKNK2, PSKH1, ULK1, TNK2, TBP, CCND3, BMPR1A, CCNQP1, BUB1B, CDK6, STK31,
MAP3K6, AKT2, NLK, MAPK6, CNTD1, MAP3K1, MYLK4, TBK1, PHKG2, CDKL1, RPS6KA1, PRKCA, PLK2, EPHA2, MASTL, PAK3, PIM3, NTRK1, MAPK1, PKN2, PRKAA2, SBK3, CDK4, STK40, CDKN2C,
CCNO, STK38, CCNT1, MAK, COQ8A, RSKR, CCND2, EPHA3, HSPA5, CCNI2, NEK2, ABL1, STK32C, TESK1, GRK1, CCNA1, CCNE2, TERF1, MAPK14, CSNK1E, STK32B, MAP3K19, FER, TNK1, BMPR1B,
MYO3B, MAP4K2, MAP3K12, MAP3K5, MAPK8, CDK2, MAST1, MELK, TNIK, PLK4, GAK, DDR1, PRKCE, CDC42BPB, CSNK1A1, EIF2AK3, CABLES2, CLK4, SBK2, RB1, NPM1, NEK5, MAPK10, IRAK3, LATS1,
STK11, EPHA4, MYLK3, PAK1, GTF2B, DYRK1B, MMS19, ACVR2B, CIT, PRKD3, TTK, CCNA2, TSSK4, PRKG2, GRK5, CDKL5, ROCK1, STK25, CDK3, DYRK1A, PLK1, SGK3, EPHB1, NRBP2, CDK18,
JAK2, CDK10, MAP4K4, CDC6, NUAK2, CSNK1D, STK33, CCNL2, PXK, RIOK3, ERN1, RAF1, CSNK1G2, SGK2, MAPKAPK3, EPHB4, MAPK9, CDK1, PRKACB, LCK, MAP3K4, PASK, SGK1, CHEK2, GUCY2F,
TAOK1, TSSK2, SIRT1, MAP2K1, PRKX, PRKAA1, FES, TSSK3, PAK4, GRK2, SIK3, RPS6KB1

Gene set: Human gammaherpesvirus 8 ORF72
